Organism: Mus musculus (genes given as human orthologs)
Source: Harmonizome dataset MPO Gene-Phenotype Associations
Set type: phenotype
Association: gene-phenotype associations from phenotyping studies of knockout mice
Measurement: association by various assays depending on phenotype

Genes (54):
- HSD11B1 (hydroxysteroid 11-beta dehydrogenase 1)
- CEBPA (CCAAT enhancer binding protein alpha)
- IGF1 (insulin like growth factor 1)
- NKX2-1 (NK2 homeobox 1)
- ABCA12 (ATP binding cassette subfamily A member 12)
- GLI2 (GLI family zinc finger 2)
- TMEM38B (transmembrane protein 38B)
- SFTPB (surfactant protein B)
- LYZ (lysozyme)
- SFTPC (surfactant protein C)
- NOS3 (nitric oxide synthase 3)
- MAPK6 (mitogen-activated protein kinase 6)
- ERRFI1 (ERBB receptor feedback inhibitor 1)
- DHCR7 (7-dehydrocholesterol reductase)
- TRIP11 (thyroid hormone receptor interactor 11)
- BMPER (BMP binding endothelial regulator)
- HOXA5 (homeobox A5)
- S1PR3 (sphingosine-1-phosphate receptor 3)
- ABCA3 (ATP binding cassette subfamily A member 3)
- CITED2 (Cbp/p300 interacting transactivator with ED-rich tail 2)
- SNX5 (sorting nexin 5)
- HSPA5 (heat shock protein family A (Hsp70) member 5)
- LHX4 (LIM homeobox 4)
- NR3C1 (nuclear receptor subfamily 3 group C member 1)
- NFIB (nuclear factor I B)
- LYST (lysosomal trafficking regulator)
- CCN2 (cellular communication network factor 2)
- LIPA (lipase A, lysosomal acid type)
- LRRK2 (leucine rich repeat kinase 2)
- PDPN (podoplanin)
- FSTL1 (follistatin like 1)
- ADGRF5 (adhesion G protein-coupled receptor F5)
- CAV1 (caveolin 1)
- RAB38 (RAB38, member RAS oncogene family)
- HPS1 (HPS1 biogenesis of lysosomal organelles complex 3 subunit 1)
- EGFR (epidermal growth factor receptor)
- TCF21 (transcription factor 21)
- SFTPD (surfactant protein D)
- HOPX (HOP homeobox)
- HBEGF (heparin binding EGF like growth factor)
- TGFB3 (transforming growth factor beta 3)
- WNT7B (Wnt family member 7B)
- CBY1 (chibby 1, beta catenin antagonist)
- NDST1 (N-deacetylase and N-sulfotransferase 1)
- NPC2 (NPC intracellular cholesterol transporter 2)
- CYP1A2 (cytochrome P450 family 1 subfamily A member 2)
- PTGES3 (prostaglandin E synthase 3)
- PTHLH (parathyroid hormone like hormone)
- BLOC1S6 (biogenesis of lysosomal organelles complex 1 subunit 6)
- TRPS1 (transcriptional repressor GATA binding 1)
- NPC1 (NPC intracellular cholesterol transporter 1)
- NABP2 (nucleic acid binding protein 2)
- BID (BH3 interacting domain death agonist)
- EPAS1 (endothelial PAS domain protein 1)

Gene set: abnormal pulmonary alveolus epithelium morphology
any structural anomaly of the epithelial layer of the alveoli (Mammalian Phenotype Ontology, MP_0010898)
Link: http://www.informatics.jax.org/searches/Phat.cgi?id=MP:0010898
